embryonic brain
Homo sapiens, TISSUES (Jensen lab), knowledge channel; confidence from 1 to 5

Identifier: BTO:0004726
Parent terms: is a brain; part of embryo
Aspect: BrendaTissueOBO

Genes annotated directly: confidence 4, UniProtKB-RC (12):
SORBS2 LYSET PROX1 CCNH TPR CPSF7 EYA2 NTRK1 FGFR1 CPLANE1 CSNK1G3 FGFR2
